Organism: Homo sapiens
Source: Harmonizome dataset HPO Gene-Disease Associations
Set type: phenotype
Association: gene-phenotype associations by mapping disease genes to disease phenotypes
Measurement: association by data aggregation

Genes (53):
- ALPL (alkaline phosphatase, biomineralization associated)
- SLC12A1 (solute carrier family 12 member 1)
- UNC13D (unc-13 homolog D)
- STING1 (stimulator of interferon response cGAMP interactor 1)
- CD27 (CD27 molecule)
- CYP11B2 (cytochrome P450 family 11 subfamily B member 2)
- AVPR2 (arginine vasopressin receptor 2)
- SLC29A3 (solute carrier family 29 member 3)
- ELP1 (elongator acetyltransferase complex subunit 1)
- CRLF1 (cytokine receptor like factor 1)
- PTS (6-pyruvoyltetrahydropterin synthase)
- ADA2 (adenosine deaminase 2)
- ATP1A2 (ATPase Na+/K+ transporting subunit alpha 2)
- SLC19A3 (solute carrier family 19 member 3)
- FBP1 (fructose-bisphosphatase 1)
- TMEM165 (transmembrane protein 165)
- CACNA1A (calcium voltage-gated channel subunit alpha1 A)
- DST (dystonin)
- MEFV (MEFV innate immunity regulator, pyrin)
- CYP21A2 (cytochrome P450 family 21 subfamily A member 2)
- GAA (alpha glucosidase)
- COL1A1 (collagen type I alpha 1 chain)
- AQP2 (aquaporin 2)
- LIFR (LIF receptor subunit alpha)
- LPIN1 (lipin 1)
- MYH3 (myosin heavy chain 3)
- RYR1 (ryanodine receptor 1)
- GCH1 (GTP cyclohydrolase 1)
- NME1 (NME/NM23 nucleoside diphosphate kinase 1)
- HMGCL (3-hydroxy-3-methylglutaryl-CoA lyase)
- NGF (nerve growth factor)
- XIAP (X-linked inhibitor of apoptosis)
- NLRP3 (NLR family pyrin domain containing 3)
- ADAMTS13 (ADAM metallopeptidase with thrombospondin type 1 motif 13)
- KCNJ1 (potassium inwardly rectifying channel subfamily J member 1)
- NTRK1 (neurotrophic receptor tyrosine kinase 1)
- PRSS1 (serine protease 1)
- ELANE (elastase, neutrophil expressed)
- STXBP2 (syntaxin binding protein 2)
- STX11 (syntaxin 11)
- PRNP (prion protein (Kanno blood group))
- ORAI1 (ORAI calcium release-activated calcium modulator 1)
- NLRP12 (NLR family pyrin domain containing 12)
- TREX1 (three prime repair exonuclease 1)
- QDPR (quinoid dihydropteridine reductase)
- KRT8 (keratin 8)
- GALC (galactosylceramidase)
- STIM1 (stromal interaction molecule 1)
- SPINK1 (serine peptidase inhibitor Kazal type 1)
- IL36RN (interleukin 36 receptor antagonist)
- EDA (ectodysplasin A)
- TNFRSF1A (TNF receptor superfamily member 1A)
- KRT18 (keratin 18)

Gene list: fever
Elevated body temperature due to failed thermoregulation. (Human Phenotype Ontology, HP_0001945)
Link: http://compbio.charite.de/hpoweb/showterm?id=HP:0001945
